Compound: Acide fusidique [INN-French]
Species: Homo sapiens
Database: DSigDB
Evidence: text mining of abstracts

Genes named with it (4):
- KSR1 (kinase suppressor of ras 1): PMID 25068235, 23157680, 20065048, 21645380, 20718714, 22702530
- SLC9A6 (solute carrier family 9 member A6): PMID 20053856, 19616420, 20972693, 22354299, 21144056, 21075466
- SUMF2 (sulfatase modifying factor 2): PMID 20430787, 21393202, 21569422, 21393182, 24636166, 21292856
- MTG1 (mitochondrial ribosome associated GTPase 1): PMID 20718859, 22645663, 22108865, 21531717, 24211494, 22767604
